Organism: Mus musculus
Source: CellMarker 2.0
Tissue: Bone marrow
Condition: normal

Marker genes (29):
- Bcl11a (BCL11 transcription factor A): experiment (PMID 34795279)
- Blk (Blk proto-oncogene, Src family tyrosine kinase): experiment (PMID 32470390)
- Blnk (B cell linker): experiment (PMID 32470390)
- Cd19 (CD19 antigen): experiment (PMID 32470390)
- Cd40 (CD40 antigen): reported as IGM; experiment (PMID 31412241)
- Cd40lg (CD40 ligand): experiment (PMID 34795279)
- Cd5 (CD5 antigen): experiment (PMID 9038709)
- Cd79a (CD79A antigen (immunoglobulin-associated alpha)): experiment (PMID 32470390); review (PMID 33264626)
- Cr2 (complement receptor 2): reported as CD21; experiment (PMID 34435359)
- Ebf1 (early B cell factor 1): experiment (PMID 32470390)
- Eomes (eomesodermin): experiment (PMID 34795279)
- Fcer1g (Fc receptor, IgE, high affinity I, gamma polypeptide): reported as CD23; experiment (PMID 34435359)
- Fcrla (Fc receptor-like A): single-cell sequencing (PMID 29915358)
- Foxp3 (forkhead box P3): experiment (PMID 34795279)
- Gzmb (granzyme B): experiment (PMID 34795279)
- heat stable antigen(HSA): experiment (PMID 8551222)
- Igkv14-126 (immunoglobulin kappa variable 14-126): reported as IgM; experiment (PMID 23943443)
- Iglc2 (immunoglobulin lambda constant 2): review (PMID 33264626)
- Itga1 (integrin alpha 1): experiment (PMID 34795279)
- Kit (Kit proto-oncogene receptor tyrosine kinase): experiment (PMID 7511630)
- Ly6d (lymphocyte antigen 6 family member D): review (PMID 33264626)
- MHCII: review (PMID 32128842)
- Ms4a1 (membrane-spanning 4-domains, subfamily A, member 1): experiment (PMID 34795279)
- Mzb1 (marginal zone B and B1 cell-specific protein 1): experiment (PMID 34918874)
- Pax5 (paired box 5): experiment (PMID 32470390)
- Ptprc (protein tyrosine phosphatase receptor type C): experiment (PMID 23943443)
- Spn (sialophorin): experiment (PMID 20705088, 23943443, 8551222)
- Vpreb1a (V-set pre-B cell surrogate light chain 1A): single-cell sequencing (PMID 29915358)
- Vpreb3 (V-set pre-B cell surrogate light chain 3): experiment (PMID 32470390)

Cell type: B cell, Bone marrow
Cell Ontology: CL:0000236
Papers: Age-related changes in the capability of the bone marrow to generate B cells. Journal of immunology (Baltimore, Md. : 1950) 1988 (PMID 3262642) | Surface antigen expression and immunoglobulin gene rearrangement during mouse pre-B cell development. Immunological reviews 1982 (PMID 6984001) | c-kit expression by B cell precursors in mouse bone marrow. Stimulation of B cell genesis by in vivo treatment with anti-c-kit antibody. Journal of immunology (Baltimore, Md. : 1950) 1994 (PMID 7511630) | A subpopulation of B220+ cells in murine bone marrow does not express CD19 and contains natural killer cell progenitors. The Journal of experimental medicine 1996 (PMID 8551222) | Induction of murine CD5 expression by v-H-ras. Immunology 1997 (PMID 9038709) | A subfraction of B220(+) cells in murine bone marrow and spleen does not belong to the B cell lineage but has dendritic cell characteristics. European journal of immunology 2002 (PMID 11857343) | Mouse CD20 expression and function. International immunology 2003 (PMID 14688067) | Failure of hepatocyte marker-expressing hematopoietic progenitor cells to efficiently convert into hepatocytes in vitro. Experimental hematology 2006 (PMID 16543069)
